# opioid receptor binding (GO:0031628)

Organism: Mus musculus
Source: miEAA, GO Annotations indirect mature

microRNAs (6):
mmu-miR-1195, mmu-miR-24-3p, mmu-miR-3089-5p, mmu-miR-3106-5p, mmu-miR-883a-3p, mmu-miR-883b-3p
